Hyperdiploid B Acute Lymphoblastic Leukemia
Homo sapiens, Enrichr library DisGeNET

Set type: genes associated with a disease
Resource: https://www.disgenet.org

Genes (30):
PIP4K2A, ASPG, MTRR, HLA-DPB1, CEBPE, GATA1, RUNX1, ETV6, PTPN11, IGH, CDKN2A, TCF3, CD34, FLT3, UCK2, STAT3, PBX1, KMT2A, GGH, CD6, IKZF1, EFS, CREBBP, TRBV20OR9-2, ARID5B,
GATA3, TNF, PRDM9, CD19, KRAS
